Gene list: GOBP_POSITIVE_REGULATION_OF_EXTRINSIC_APOPTOTIC_SIGNALING_PATHWAY
Species: Homo sapiens
Database: MSigDB 2026.2.Hs, GO biological process
Description: positive regulation of extrinsic apoptotic signaling pathway
Exact source: GO:2001238

Members (42):
AGT, AGTR2, APP, ATF3, BCL10, BCL2L14, BID, CAV1, CD40LG, CYLD, DEDD2, FADD, FASLG, G0S2, GPER1, HTRA2, HYAL2, INHBA, ITM2C, LTA, LTB, LTBR, PAK2, PMAIP1, PML,
PPP2R1B, PYCARD, RET, RIPK1, SFRP1, THBS1, TLR4, TLR6, TNF, TNFRSF12A, TNFSF10, TNFSF11, TNFSF12, TNFSF14, TNFSF15, TRAF2, WWOX
